Gene set: PMC5442765-SCT3-6-0748-s002.xlsm-Up In W L-Unnamed 7
Species: Homo sapiens
Database: Enrichr library Rummagene signatures
Study: PMC5442765
Set type: gene sets mined from supplementary tables of open-access papers
Resource: https://rummagene.com/

Labelled up (1185):
EFHC2 CHGB KRT6C CCDC77 SYCE1 PER1 CASP14 NANOGP1 KATNAL1 COL13A1 F3 VSIG1 TXNIP ORC6 ECT2 KSR1 CCDC150 GJB2 MCUB CALHM2 EFNA3 KIF26A PNMA8A TMEM63C IL23A
RHEBL1 COL4A1 NTSR1 FADS6 TUBB2A SLC6A15 OTOP3 ATP10A GREP1 TUBA4A MRGPRX2 CLXN STX1B HMGA2 ALG1L2 CRCT1 KIF15 NEK2 MATN3 CPVL CGB5 SPINK6 NLRP1 BNIPL CENPQ
TREM2 PTPRO DDN SYT5 NRM DCLRE1B RUMY2 SLAMF9 LRRC8C GLIPR1 GSDME LIG1 H4C5 ACLY DEPDC1 STIL FAT4 FOXM1 RAD51 DNA2 CKB PBK NLGN1 IL7R NAV1
CRABP2 HSPA13 PGBD5 NCF1B DNER ASPM DOCK6 PRDM8 TNFRSF25 SLC5A1 UPP1 POLE2 TBX18 AUNIP CCDC34 RAD54L KIAA1549L LAMC2 ASIC1 SASS6 NCF1 FIGNL1 MYADM RIPPLY3 SKA3
CPNE2 INPP4B LCE3B IL1R2 PHF19 GPR19 MEOX1 RFLNB KNSTRN AKR1B15 XK ANK1 IL11 CENPE H1-5 KIF12 CHEK2 RGS2 CD52 CENPL ANKRD35 DHFR2 GOLGA7B PER2 NT5E
GPC6 TRIB3 SNX10 TEF MMP9 ZFP42 ONECUT3 CDC6 CENPA SPRR2G CENPO MRGPRF SRGN PDE10A HELLS CRIP2 SH3TC2 GRIP2 LEPR LMNB1 CCDC88A PHACTR3 IGF2 LGALS9C NSD2
DRP2 FOXA2 RUMY3 AURKA CDK1 RHOH GNRHR WIPF3 SPRR2A CNGA1 NXPH4 WDR76 H4C3 PADI3 ACER3 PLA2G3 RASA4 SERPINB4 ABLIM2 DPYD TNNI3 E2F7 PINLYP ABLIM3 SELPLG
TNS2 GPSM2 CDHR1 PAK3 LYL1 SRPX SLC23A1 MNMIP1 THEMIS2 PRSS3P2 SAMD11 LSS IL13RA2 DSP ADAMTS14 TENT5B KCNK7 TOP2A BRIP1 POLQ RACGAP1 ARHGDIG PYY IL23R CCNB2
PTTG2 DTNA CDKN1C NAGS TNNT1 RRM1 ROS1 SPRR2B EME1 FSCN1 PTPRE SLC2A14 PTTG1 MALL CLSPN PKMYT1 KRT75 MRGPRX3 STEAP1B DEPDC1B SLCO4A1 DSG1 IL33R CENPF ATAD5
CCNA2 CCDC68 CGB7 ESPL1 TMPRSS13 KCNQ5 SH3RF2 CNGB1 KCNMB4 SUSD2 TPM4 LTBP2 PLCD4 ZNF136 RMI2 TRAF5 ITGBL1 COL4A2 CIT IZUMO1 KCTD16 RRM2 FLNA TEKT2 HEPHL1
DSG4 PGLYRP3 PRTN3 KIF4A CENPN DPF3 SHISA6 E2F8 H4C15 CD248 CDC45 ALDOC ACP5 GPR15LG CCNE2 PLD5 SMTN PLPPR5 ACTB H2BC13 PLAGL1 CIP2A TGM2 AURKB SLC17A9
CDKN2A RAET1G DSN1 MCF2 CYP4F22 NCAPH CYP2C18 KRT1 SPON2 PPEF1 LMNB2 OVOL1 NOD2 H3C2 SLC9A5 FANCA ITPR1 RASA4B CA9 FOXN1 UPK1B MCM6 NRG1 ACTN1 H1-1
TIPE1 UNC13A TINCR CYS1 KIF4B PDPN SLC25A18 PPP2R2C PODNL1 NME7 GPER1 CDC25A ZNF880 ZWINT AGPAT4 STEAP1 SHISAL1 NBEAL2 NDRG1 PYY3 ARHGDIB TRIP13 PDE4B RERG ODF2
MTBP GINS1 PCOLCE2 PER3 CDH16 H4C9 PTGS2 ITGAX GNAO1 KDR SMOC2 DHDH S1PR1 KRT10 PTPRZ1 CYP2W1 CFAP45 LETM2 ATP8B3 CCDC15 DDIAS DTHD1 CCK SLC13A5 RGN
PAPLN CACNA2D2 LYPD3 H4C16 FST DPF1 DLX2 PLEK2 PPP1R14A RTKN2 TACC3 TRPV3 NES CGB2 KIFC1 MYLK2 NOS1 SUV39H1 RHOBTB2 LRAT LIX1L IGFBP7 HVCN1 CENPI GJC1
EXO1 EXOC3L2 OAS3 IFITM2 ITGB3BP NUP37 RPA3 GAL ANKRD1 SMC4 ACBD7 SMIM10L1 UBE2T NEIL3 CLDN5 DZIP3 MND1 SPARC H2AC4 PRSS2 TNFRSF19 AADAT TH LRRC74B MYBL2
UCP2 BUB1B AQP5 KIF22 MAMDC2 ALOXE3 CRMP1 ACKR4 TMEM74B NUF2 RNASEH2A H4C11 STX11 CDH11 SCG2 HPRT1 MCM2 ATP8B2 MNS1 L1CAM PLEKHG5 HIF3A ACOX2 CALHM6 LRMDA
ARHGAP33 LY6G6C DNMT1 UPK1A TTK HROB WDHD1 P3H2 TMEM35A SLC39A8 CLDN19 KLK14 KLK1 SCLT1 SLC4A4 RUMY1 GLI1 SCUBE2 ASB9 PAQR8 BRCA1 CENPM SCD PLA2G4A S100A8
NUDT1 MAD2L1 CLMP KIF14 ENOX1 SPDL1 ARTN COL5A2 POC1A ZWILCH ENO2 PDE2A LSP1 IQGAP3 HNMT ARHGAP40 ACAT2 AHSG ANGPTL2 APOBEC3B ARL6IP1 RAP1GAP DIAPH3 HMCN1 HCK
INSC SLURP1 LIN54 RAET1L TMEM154 NEMP1 ERP27 ITGB5 ELOVL6 TEDC2 PLEKHN1 CRACR2A PCLAF PLPP7 LIN9 FGFBP1 XRCC2 NOSTRIN ULBP3 AEBP1 SYCE2 TICRR CCBE1 HECW1 HMMR
RAD54B UAP1L1 SLC6A8 MCM5 SNCB MTMR11 LRRC34 SGO1 PSTPIP1 RBM46 HASPIN FNDC4 STX2 CTSV PIMREG FANCD2 CAGE1 SPOCD1 DISP2 CDC20 VRK1 SPRR2F H3C15 TMTC1 PGK1
FSTL1 SULT2B1 H3C14 FETUB RASGEF1A KIF20B PLA2G4D H4C14 KRT14 BORA KNL1 AQP6 DOCK11 JPH2 ERFE LHFPL6 TUBA1B DPYSL3 CHAC1 GLB1L3 CCNA1 TTF2 INO80C LCE3C MT1X
TPPP3 CA2 GJA5 VGF HES5 RFC2 IVL ARHGEF39 NID2 SPRY4 TAMALIN NCAPG LAMB1 TLDC2 ANLN CD4 H4C4 PGLYRP4 FNDC11 MZT1 CDCA2 GREB1L LYPD5 LMNA LY6D
WDR54 RAET1E GRIN3B IGFL4 TK1 KRT24 CENPK SKA1 HRCT1 GLDC FBXO5 SYNPO2L TRIM59 MUC5AC BEAN1 KCNE1 LCK IL1B KIF11 MCTP1 MYBL1 EML6 TRIM46 CDCA5 WNT2B
C2CD4C DSC1 LGALS9B PIWIL1 MSMO1 CARMIL3 GGH HAPLN3 SAPCD2 MYH15 ULBP1 NCF1C NPR3 PLXNC1 STMN3 CYB5R2 DHFR IL1A EIF5A2 NLRP14 CDCA8 GALNT1 SERPINB2 S100A4 PALD1
RAC2 MMP10 CAMK4 PAG1 TFF3 HYAL3 CCNB1 HCLS1 LIPG H2BC5 BPIFC SLC39A2 DSC2 IL1RAPL2 CDKN2C NCAPG2 APLN TPX2 IGFL2 CYTH4 NUSAP1 FANCG ARHGAP30 GINS2 SBSN
CHI3L1 PROCR HYAL1 CFAP20DC DONSON FAM25C EPS8 CTSL SLC7A8 AFAP1L1 EFR3B PRC1 VSTM2L TM4SF19 GDPD2 CYP27B1 KIF23 KRT6B OIP5 PKIB PPP1R1B XDH S100A2 ZNF367 CKS2
RFC5 TNFSF18 RGS20 AGAP2 IL34 CES3 GTSE1 MSH5 MT2A RECQL4 GSDMA CARD14 WDR62 SLC2A3 AKR1B10 KIF21B POGLUT3 CIART S100A3 CEP152 STC1 BHLHA15 AXL TMPO CWH43
PSRC1 CENPW EREG PRMT8 JDP2 MICAL2 KRT17 SRSF12 CSMD3 SPRR1B KPNA2 HMGCS1 MSANTD1 CKAP2L KIF2C CTSC SH3BGRL3 NTAN1 COTL1 RDM1 ALOX15B PROCA1 CEP78 CNTNAP1 APOBEC3F
CXCL14 CYP26B1 TRPC6 MTFR2 MESP2 OXTR RBM44 ENDOU CLDN17 HERC3 BCL2L12 ALOX12B NDC80 RAB3D NACAD SHF ICAM2 AGMAT LEP GALE SACK1C KRT5 RAPSN KRT77 NEURL1B
ARHGAP19 CNTRL H4C13 ACTRT3 GJC2 TYMS CCDC8 NRXN3 TMEM95 ALDH3B2 MCHR1 CAMK2B LIPN ANPEP CPAP ADGRE2 ATP10B PDLIM7 TPPP ETV4 ADAM8 CDK2 GINS4 LYPD6 CCDC14
FAR2 DTL DKK3 IRAG1 HHIPL2 PIF1 GSDMC PRSS1 TPM2 ADAMTS12 MMP7 SSUH2 KLHL4 GAS2L3 RGS17 SPRR2D NAALADL1 HES7 IGFBP5 PTTG3P FANCB SDR16C5 RPL39L RASGRF1 SLC35F3
KRT9 RNF222 TGM1 CGB8 ABCG2 DNAJB5 FKBP1B EMP3 HMGB2 NRARP CRLF3 CENPP PARPBP H2AC12 BIRC5 MAP3K20 POU2F3 COL6A3 TFPI2 LMCD1 CD276 KIF18A FADS2 STK40 ARHGEF2
ASB2 GPM6B MYLK ADGRE5 PDLIM2 P4HA3 HACD4 UBE2S CLSTN2 S100A5 MICAL1 SGO2 RAMP1 CENPH SUSD3 TGM3 MCM8 SYT13 ARHGAP25 LOXL2 LGR6 MGP HTRA1 SLC16A9 CDA
FLI1 S100A9 IL31RA MKI67 SRPX2 RFTN1 KLF12 MLLT11 SAPCD1 PRIM2 LIPK LCE3A FASN H3C13 SYDE1 MSN IL36G SLC10A6 COXFA4L2 HSH2D WWTR1 KRTDAP CENPU NR2E3 DPP4
DNAH2 PPBP DUSP6 CEMIP ASF1B SERPINB12 ORC1 CHAF1B MTHFD1 IL36RN ETV1 MYO3B CCDC78 DHRS9 ATP12A ODC1 XRCC3 ARHGAP11A H4C2 AQP9 POLA2 EPB41L2 TONSL H2AC8 TGFB1I1
ESCO2 CTNNAL1 SCN4B APOBEC3G SEMA3A FRMPD1 PROC SPAG5 B3GNT4 BLM DSCC1 ARHGEF4 UBE2C RECQL TUBB PAQR5 PKN3 PEAR1 LCE3D SLC28A3 COL1A1 RRAD TCF19 SHCBP1 SLFN13
CEP55 PLK1 TPRG1 HJURP KLF8 NLRP10 CDC25C CNTN1 SYNE3 PLK4 GPR137C PCSK9 CHEK1 KIF20A CDT1 GJA3 SH2D5 KIF18B TMPRSS11F ADAMTSL4 ENG DTYMK NANOG CEP112 CLIC3
H2AZ1 FGG LPAR5 LRRCC1 MFAP5 TFF1 CDCA3 EDNRA OASL FBN2 SMC2 HERPUD1 DNASE1L3 FEN1 CPNE8 TMEM92 FAM25A RASIP1 H4C12 SERPINB7 SPRR1A H4C6 CTSE GALK1 ENTPD2
LHB KNTC1 DSCAM LOX ADAP2 UHRF1 TMEM255A DNMT3B PLCB2 IGF2BP3 CGB1 ULBP2 P2RX7 PCDHGC5 SPC25 SPC24 MIS18A PPFIA4 NMB HAUS5 NCAPD3 IL33 PRIM1 RUMY4 E2F2
RBL1 BRCA2 DBF4 ITGA5 CD8A GLT8D2 ABCB11 SOAT1 DPYSL2 FAM25G TEDC1 H2BC11 FGD3 SLFN11 FUT1 VSIG8 CEP72 IL27RA TIMELESS TROAP RFC4 RAB36 SLC26A9 AHNAK2 CDC7
ASIC2 E2F1 SLC38A4 FANCI FSD1L CHN2 GALNT13 FDPS PLGRKT TRAIP PBX4 IFITM3 PEX5L BUB1 ELFN2 TUBB4B EPOR H2AX EPHX3 S100A10 H2AC7 FICD IL22RA1 ARHGAP45 PAQR4
ERCC6L TMEM106A ZGRF1 NID1 PSMC3IP TAGLN3 PIP4P2 COL12A1 MVD MBOAT2 GALNT6 KCTD9 H4C8 LAPTM5 TUBAL3 KRT16 PRRT4 SIGLEC15 ITGA10 SERPINE1 RFC3 ITGA2B DAPP1 LUZP2 EPHA8
DLX5 CDKL2 THBS1 LCE3E CSF3 LDHA SYT11 MCM10 NANOGP8 QPRT TTLL11 KIF24 CCNF AFAP1L2 NCAPD2 TRIM36 SPRED3 CMTM7 NGEF TMEM255B HS3ST2 CHAF1A GJB6 ADGRG2 ICAM5
IGFL3 CALML5 MPZ FAAP24 GALNT14 PLA2G4E DMKN GNG11 NYAP1 CSPG4 MGAM H4C1 NT5DC3 LGALS9 STK32B CGB3 KIRREL3 COL5A1 SERPINB3 KREMEN2 MYOM3 IGSF9B ACSS2 ATAD2 CDC25B
DLGAP5 CEP128 SDR9C7 SPRR2E LTBP1 TUBB2B MMS22L APOBEC3D CKS1B MELK NMU CRIP1 TMEM156 MMP1 MFNG TSPAN4 FGFR4 CCNG2 RSPH14 VEGFC SLC14A1 TUBA1C KISS1R ECI2 KRT6A
STMN1 DYSF PRSS3 MREG MST1R FOXL1 INCENP SARDH SACK1D IMPDH1 KIF3C IL17RE APOBEC3H LRRK2 GRK5 MMRN2 COL5A3 UBASH3B DNAH11 MYPN CRLF1 DOCK10 FERMT2 OGDHL EPB41L4B
RAD51AP1 INHBE ALG1 KRT78 ELN VIM RIBC2 FHOD1 PDCD1LG2 MYO7B
